positive regulation of phospholipid efflux
Mus musculus, Gene Ontology annotations

Any process that activates or increases the frequency, rate or extent of phospholipid efflux.

Identifier: GO:1902995
Synonyms: positive regulation of phospholipid export; up regulation of phospholipid efflux; up regulation of phospholipid export; up-regulation of phospholipid efflux; up-regulation of phospholipid export; upregulation of phospholipid efflux
Parent terms: is a regulation of phospholipid efflux; is a positive regulation of phospholipid transport
Regulates: positively regulates phospholipid efflux
Aspect: biological process
Evidence codes: IDA direct assay; IEA electronic annotation; ISO sequence orthology; ISS sequence or structural similarity

Genes annotated directly (4):
- Abca3 (ATP-binding cassette, sub-family A member 3): involved in, ISS; IEA; ISO
- Abca7 (ATP-binding cassette, sub-family A member 7): involved in, IDA PMID:12917409
- Apoa1 (apolipoprotein A-I): involved in, ISS; IEA; ISO
- Apoe (apolipoprotein E): involved in, IEA; ISO
